microRNA set: MED11
Species: Homo sapiens
Database: miEAA, NPInter mature

microRNAs (11):
- hsa-miR-140-3p
- hsa-miR-193a-3p
- hsa-miR-214-3p
- hsa-miR-3157-5p
- hsa-miR-330-3p
- hsa-miR-4265
- hsa-miR-4296
- hsa-miR-4322
- hsa-miR-4328
- hsa-miR-634
- hsa-miR-761
